Organism: Mus musculus
Source: DIANA-TarBase v9 (part 1 of 2)

Genes raised by the microRNA, by Microarrays (126):
Aak1 Aatk Abhd8 Akap9 Ap3s2 Arhgef10l Arl5c Armh4 Arpc3 Asph Atat1 Atp6v0e2 Atxn1 Bccip Cbln1 Cdc42ep4 Cep131 Cerk Cnih3 Cnot6 Cntn2 Cntnap2 Col18a1 Dcaf7 Dcbld1
Dclk1 Dcx Ddc Dipk1c Dlk1 Dmrta2 Dnai1 Dtna Dyrk2 E2f1 Ebf3 Elavl3 Ephx2 Erg28 Faf1 Faim Fam110d Fry Fsd1 Fzd10 Gm2a Gnb5 Golt1b Gpr21 Gsta3
Haghl Hira Irx3 Irx5 Kcnh2 Kif5c Leprotl1 Lhx5 Lig3 Lox Mcf2l Mgrn1 Mmd Mpv17l2 Msantd4 Mtcl2 Ndufa13 Neurog2 Nsd2 Nsdhl Nsmf Nsun4 Nuak1 Nup107 Ogfrl1
Palmd Pbx3 Pcdhb22 Pea15a Pfn2 Pgrmc1 Phox2a Ppp1ca Ppp1r1a Psmc3ip Rab11a Rab1a Rabl2 Rgma Rhot2 Rnf214 Rragb Rufy3 Sall3 Scarb1 Sema3a Septin6 Slc9a7 Smap1 Smc2
Snx24 Sp4 Sp5 Sp8 Ssbp2 Stambp Svop Sypl2 Tcf7l2 Tfap2d Tnfrsf19 Tnks2 Tollip Tpm2 Tpm4 Trerf1 Ypel1 Ypel5 Zbtb18 Zbtb5 Zc3hav1l Zcchc18 Zdhhc5 Zfp30 Zfp46
Zfp536

Targets supported by HITS-CLIP (878):
Neto1, Klhl42, Clip3, Zbtb21, Mgat4a, Sh3pxd2a, Galnt11, Acsl1, Hif1a, Zdhhc7, Ghr, Zfp111, Mrtfb, Ube2r2, Uqcrc2, Gbf1, Dok6, Zmiz2, Rnf217, Atg9a, Cdh4, Opa1, Rabgap1, Traf3, Prrc2b,
Taok1, Ccsap, Celf2, Gad2, Zmat3, Slc13a4, Ache, Ube2b, Mink1, Slc72a1, Rgs8, Mprip, Ece1, Flot1, Adnp, B4galt5, Gria4, Fut9, Ccng2, Zdhhc8, Tmod2, Camk1d, Map2k4, Gatm, Pycr3,
Chd1, Septin7, Sfrp1, Nav3, Kat5, Sesn3, Slc15a4, Kcnh1, Hnrnpul2, Sfxn5, Slc12a5, Rit2, Etfdh, Purb, Hs6st2, Slc35b1, Tmem216, Kplce, Hint3, Pomp, Ube3c, Nfatc3, Nptn, Kifap3, Plppr5,
Pggt1b, Prr14l, Gnai1, Zfp148, Fam81a, Farsb, Abhd14a, Arhgef4, Sh3d19, Eml1, Kpna1, Avl9, Pcdh10, Cldnd1, Nus1, Npr2, Ncstn, Pigm, Ralgapa1, Rala, Gas2l1, Pdpr, Fam171a1, Syt11, Eif3c,
Tmbim6, Med13, Tiam1, Lrfn5, Rock2, Trp53bp2, Psma1, Yod1, Gtf3c1, Enpp4, Ptprz1, Itm2b, Irf2bpl, Tab2, Med8, Chsy3, Gabra6, Xylt1, Abce1, Far1, Gnaq, Aff2, Ptprg, Dnajc10, Qki,
Klhl2, Mob1b, Psmd14, Ank2, Strbp, Rab3d, Riok3, Nrcam, Celsr3, Marchf8, Emc2, Med17, Ttc3, P4ha1, Ube4a, Fam53b, Usp28, Lgi3, Rnft1, Man2a2, Rab8b, Nae1, Cadps2, Insm1, Mrs2,
Chchd10, Kremen1, Trip12, Btbd7, Abcc5, Wipf1, Nf1, Adam22, Fem1b, Atp8a2, Gria2, Gsn, Ptpn9, Srsf5, Luc7l, Synj1, Slc35a3, Cnot11, Rbbp6, Phip, Casc3, Pdcd4, B3gnt2, Sgk1, Zbtb34,
Syn2, Nptx1, Ago2, Fbxo34, Tram2, Zfp26, Ank, Epha5, Chst15, Kdsr, Liph, Sigmar1, Slc17a7, Ubr3, Lonrf1, Vwa8, Epb41l3, Pgrmc2, Mcmbp, Tnrc6a, Afdn, Slc30a10, Uqcrc1, Bmpr2, Kdm6a,
Dicer1, Nav1, B230219D22Rik, Hdac3, Zxdc, Myl12a, Shkbp1, Sbno1, Psd3, Inhba, Cdc16, Dennd4b, Itprid2, Patz1, Abhd3, Zfyve21, Cux1, Klhl28, Trim39, Lrrn1, Atp11a, Rlim, Nsd3, Itgb4, Wnk1,
Pnkd, Ranbp2, Foxj3, Idh3g, Ttc17, Ckap5, Wars1, Jph3, Ddx17, Rnf144a, Map6, Marchf6, Fstl1, Pcnx1, Myadm, Rfx5, Cnr1, Phf20l1, Khnyn, Htr4, Lrp13, Agl, Abca3, Gtf2e1, Kcnab2,
N4bp1, Cacna1e, Tceal3, Rc3h2, Pvr, Git2, Atp2b1, Etnk1, Tor1aip2, Bex3, Pdhx, Aldoc, Cpe, Cep43, Mon2, Atp2b2, Samd8, Rest, Selenop, Gga3, Caprin1, Arhgap1, Dnajc18, Syt6, Kcnn2,
Rcan2, Rnf24, Tsku, Herc1, Scd2, G3bp1, Pdcd6, Srrm2, Dennd6a, Tex10, Sestd1, Mdh1, Chmp3, Snx18, Znrf3, Slitrk3, Cacnb4, Fat3, Plec, Myrip, Phc3, Mier2, Atp5mc3, Naa50, Il34,
Slc71a2, Htr5a, Pnisr, Zhx3, Crtc3, Mlec, Ctnnb1, Zfp248, Ric3, N4bp2, Pex5l, Il7r, Slc17a5, Map1a, Nell2, Cyyr1, Elovl5, Sephs1, Marchf7, Osbpl8, Tgfbr1, Srebf2, Tmeff1, Lamp5, Tnfsf10,
Spock2, Ednrb, Kcnq2, Otud4, Cfap97, Tspan9, Myh10, Clic4, Armc1, Syncrip, Cd99l2, Hectd4, Uck2, Cacna2d1, Cpd, Pde1a, Peg3, Macf1, Bltp2, Shank2, Mvp, Raph1, Lims1, Ndufs7, Tmem109,
Ddx3y, Epha3, Srgap3, Trps1, Cep350, Pafah1b1, Kcnc1, Slc36a1, Mpzl1, Rab11fip5, Rpap1, Klhdc10, Acadvl, Nell1, Hnrnph2, Strn, Pttg1ip, Hectd2, Grm5, Arglu1, D5Ertd579e, Amot, Ssx2ip, Ift172, Zbtb11,
Plxnb2, Acot7, Lclat1, Pcnx3, Zcchc14, Ptpn12, Tbc1d24, Gria3, Stt3a, Rock1, Pds5a, Clpx, Dab2ip, Ppig, Ppil6, Casq2, Etl4, Megf9, Susd2, Ndrg2, Mycbp2, Gpm6a, Lrrn2, Thra, Ryr2,
Sh3glb1, Gnai2, Fam120a, Tgfbr2, Trim9, Mycbp, Hmbox1, Sacs, Mtdh, Cecr2, Sgsm2, Gpr6, Pcdh8, Bcl2l11, Plpp3, Ap2b1, Ntrk2, Snx6, Irak1, Srsf6, Mgat2, Scn8a, Hlf, Fam20b, Fmn2,
Tprn, Niban2, Tmem196, Sos2, Sec61a2, Cntn1, Ptprd, Qser1, Pdzd2, Gosr2, Kcna2, Ralgps2, Uso1, Spata13, Nxpe3, Pikfyve, Rrm1, Flrt3, Sntb2, Atl3, Kcnj10, Reep5, Fads2, Afap1, Rnft2,
Plxnb3, Ddx5, Tasor2, Csf2ra, Vps13a, Arpp19, Usp9x, Fermt2, Surf4, Inf2, Arsb, Gabrb3, Septin11, Vps35, Sppl2a, Rnf150, Fem1a, Heatr3, Ubr4, Cops6, Skil, Elmo2, Map1b, Atxn7l3b, Kif1a,
Ankfy1, Ndfip2, Abhd2, Fbxo10, Fgfr1, Ebf1, Vat1l, Rab43, Mga, Slc4a7, Agfg1, Fam168a, Kdm6b, Fnbp1, Appbp2, Rnf145, Pcdhac2, Dnm1l, Arfgef3, Pip5k1a, Unc80, Ralgps1, Slc31a2, Serinc3, Clasp2,
Plp1, Tbc1d9b, Tshz2, Ppp4r3a, Arfgef2, Cald1, Tacc1, C1ql3, Rims2, Pcdh19, Fscn1, Neurl1b, Slitrk4, Slc1a2, Wdfy3, Srek1, 1700066M21Rik, Usp31, Reep1, Nfib, Cbx4, Kansl1, Rab33b, Zfp36l1, Apc,
Pipox, Rapgef2, Pi4k2a, Nudt4, Slk, Hipk2, Pias4, Cacna1d, Peli1, Arpp21, Zfp280d, Epb41l2, Atp6v0d1, Trim24, Dync1li2, Pum2, Ripor2, Jakmip1, Crk, Dnajc21, Hipk1, Fbxo30, Nploc4, Setbp1, Tspan31,
Capn2, Uhmk1, Ppp3ca, Virma, Abhd17b, Pdia3, Fat4, Hacd1, Kif21a, Akap11, Nfix, Taok2, Garnl3, Epn2, Fads1, Larp1, Slc27a1, Mapk1ip1l, Rfx7, Pcdh9, Tmem178, Specc1l, Stard7, Ptar1, Tnfrsf8,
Sos1, Tns1, Mapk8ip2, Rnf216, Il6st, Rapgef6, Adss2, Galm, Dnmbp, Ppp2cb, Pcdh7, Lrrc58, Hjurp, Sin3a, Kat2a, Tmsb4x, Nhsl2, Pip5k1c, Mxd4, Mettl1, Yeats2, Pnpla8, Kcnk9, Trp53inp1, Rtn3,
Nrxn1, Plekha1, Bicc1, Slc30a9, Rdx, Sgpl1, G2e3, Cblb, 2510039O18Rik, Dmd, Akr1a1, Vim, Ncor1, Dnm1, Tusc2, Jmjd1c, Zmpste24, Aplp2, Atp13a3, Sp1, Lonrf2, Chic2, Cacna1c, Lancl2, Mark1,
Zxdb, Ankrd52, Tcea1, Timm17a, Gpm6b, Ttbk1, Dcp1a, Atp6v1e1, Gnao1, Fbxw11, Pdpk1, Fubp1, Parm1, Ddost, Cmtm4, Igfbp3, Ralgds, Mbp, Slc30a7, Ube2k, Prkce, Med12l, Cacna1b, Mef2a, Bcl7a,
Prrg3, Bex2, Lemd3, Pi4ka, Serinc1, D430041D05Rik, Sema6a, Mat2a, L1cam, Ak2, Snx27, Cdc42se2, Sorl1, Gltp, Pcmt1, Srsf11, Prox1, Vps13b, Myo5a, Pja2, Slc30a1, Tspan7, Tef, Ap3b1, Bcap31,
Furin, Fubp3, Arrdc4, Trpm7, Usf3, Dip2b, Ptpn1, Zfp326, Susd6, Ubr5, Ptbp2, Zbed6, Kmt2a, Tcf4, Foxo3, Cdk16, Ptn, Abhd12, Tnrc6b, Mov10, Fem1c, Mef2d, Cxxc1, Angpt1, Elapor1,
Hmox2, Tgoln1, Glce, Chsy1, Rtn4rl1, Chp1, Sptlc1, Mtpn, Ddx6, Tmem132b, Acbd5, Stk4, Med14, Lmbrd2, Axin1, Nlgn2, Lpgat1, Ahsa1, Elk3, Runx1t1, Cadps, Smim45, Adgrf5, Hmmr, Lnpk,
Med13l, Lingo3, Chl1, Atf7, Abhd13, Cd81, Calcoco1, Pde4b, Ubn1, Wipf3, Rgs7bp, Gjb2, Dusp14, Ncdn, Vstm4, Lrch3, Mapk4, Srcin1, Wdr82, Pip4p2, Negr1, Rcn2, Dnajc16, Man1a2, Rtn4,
Ankrd27, Ubn2, Naa15, Foxn2, Tmem185a, Tcf25, Aff4, Pura, Rfk, Adam10, Atad2b, Svip, Psme4, Miga1, Spag9, Prrc2c, Ccdc6, Syt1, Ulk2, Ppp1r3e, Gnai3, Ank3, Usp30, Taf4b, Pam,
Rnf144b, Thap2, Farp1, Ctif, Gad1, Lmbrd1, Inpp4a, Vezf1, Sparcl1, Tm9sf3, Hmgn3, Aebp2, Kcnk2, E2f3, Pptc7, Ildr2, Npat, Egr1, Inpp5f, Rbm33, Clstn2, Pkn2, Tspan3, Rasa1, Vxn,
Epas1, Rassf5, Prdm11, Zfyve26, Sipa1l1, Selenoi, Tbr1, Dync1h1, Bmpr1b, Gnb2, Paqr9, Tmem248, Nampt, Nup98, Tanc1, Plcb1, Phf3, Bicd2, Sybu, Hspa4l, Sema4d, Hnrnpu, Pak3, Tnrc6c, Nras,
Col1a2, Pclo, Slc24a2, Zyg11b, Smox, Sorbs2, Sema6d, Usp7, Cbx5, Kalrn, Rgl1, Slc20a1, Irgm2, Fbxo28, Ppp2r1a, Prepl, Ttl, Slc12a2, Hnrnpa2b1, Rims1, Lpp, Dst, Nrep, Serinc2, Atp1a1,
Zbtb35, Cyb5a, Sgpp1, Mib1, Agap2, Stat4, Mbd6, AI593442, Cep170, Nup153, Ddx3x, Eif4g1, Smarcad1, Lhx2, Rras2, Lrp6, Lrch4, Gnal, Arhgdia, Dhx15, Rnf149, Dnajb14, Lrfn4, Slc41a1, Hbp1,
Map2, Frmd4a, Arhgap35

Targets supported by HITS-CLIP, Microarrays (26):
Abhd5, Adam17, Anxa5, Arhgef1, Ascc2, Emb, Fam234a, Ginm1, Gpd2, Hipk3, Lamc1, Ldlrap1, Map3k3, Mdk, Nfic, Pcdh1, Raver2, Rbms1, Reep3, Rela, Sypl1, Timp3, Tjp2, Tln1, Vamp4,
Xrcc6

Targets supported by HITS-CLIP, Microarrays, RNA-Seq (2):
Pnpla2, Fadd

Targets supported by HITS-CLIP, Microarrays, RNA-Seq, RPF-Seq (10):
Septin10, Cd164, Col4a1, Itgb1, Myo10, Ppm1f, Rhog, Tor1b, Sdf2l1, Gga2

Targets supported by HITS-CLIP, Microarrays, RPF-Seq (6):
- Myh9 (myosin, heavy polypeptide 9, non-muscle)
- Scd1 (stearoyl-Coenzyme A desaturase 1)
- Ccnd2 (cyclin D2)
- B4galt1 (UDP-Gal:betaGlcNAc beta 1,4- galactosyltransferase, polypeptide 1)
- Iqgap1 (IQ motif containing GTPase activating protein 1)
- Flnb (filamin, beta)

Targets supported by HITS-CLIP, Other (1):
- Sox9 (SRY (sex determining region Y)-box 9)

Targets supported by HITS-CLIP, RNA-Seq (35):
Apip, Arhgap5, Atp1a3, Bcl2, C1galt1, Cntn3, Ctxn1, Dhcr24, Dram2, Epha4, Epha7, Erc2, Fbxo33, Herc3, Kcna4, Lysmd3, P2ry10b, Paqr8, Pias1, Ptchd1, Pten, Rev3l, Rfx1, Rhbdl3, Rnf103,
Rnf139, Shc4, Slc8a2, Socs7, Spry2, Tbc1d32, Tcp11l2, Tmeff2, Wipf2, Zbtb20

Targets supported by HITS-CLIP, RNA-Seq, RPF-Seq (43):
Ccn2 Chic1 Eml6 Fcho2 Frmd8 Galnt9 Gng2 Kcnk10 Lgr4 Magt1 Man2a1 Mllt3 Nemp2 Nipa1 Nr4a3 Orc2 Pik3ip1 Plod3 Plxna2 Ppp1r3d Ptchd4 Rdh10 Rgs2 Rnpepl1 Ryr1
Scg2 Sema5a Shroom1 Slc10a7 Slc25a30 Smpd3 Spacdr Stk38 Tbc1d9 Tgfbr3 Tubb4a Unc13a Usp2 Vkorc1l1 Wasf2 Xkr6 Zfp322a Zfp449

Targets supported by HITS-CLIP, RPF-Seq (44):
9330159F19Rik Actn1 Actn4 Adarb1 Adcy1 Adrb2 Alcam Bahcc1 Cep85l Ctdspl Dlc1 Dmxl2 Fhip1a Insr Kank1 Limch1 Lrrc8b Mmp16 Mtmr10 Myzap Nap1l3 Napb Nbeal2 Olfm3 Pgap1
Pik3r3 Pnpla6 Prpf39 Ptch1 Purg Rab31 Rnf168 Rragd Rrbp1 Slc16a1 Slc17a6 Slc2a8 Socs5 Sorcs2 Thap12 Tnfrsf21 Trmt6 Txndc11 Zfp704

Targets supported by Microarrays (119):
Loricrin Tlr2 Myo1d Klf5 Gstt3 Cxcl12 Skp2 Litaf Cbr3 Cers2 Acp6 S100a6 Plcg2 Klhl15 Mogs Coro1a Dnmt3b Dnm2 Slc7a6 Cd151 Tns3 Serpinb6a Abhd4 Icam1 Imp3
Rad9a Stk10 Syt9 Cln8 Amotl1 Cdh1 Tcf3 Ca3 Slc38a12 Itga3 Ctdsp2 Thop1 Uqcc5 Flot2 Rsu1 Cd59b Tdh Fmnl3 Upp1 Vmac Suclg2 Apba3 Cldn6 Spp1 Jade1
Tmod3 Tpd52l2 Pml Bckdha S100a10 Gata6 Cldn2 Dtx2 Adgra2 Sgms1 Mxra7 Eya3 Svil Fbn1 Man1b1 Capn6 Dab2 Adissp Eefsec Map2k3 Srf Dhrs1 Smarcb1 Atp7a Mfsd1
Hspbap1 Hebp2 Pskh1 Timm9 Palld Atp10d Ptbp1 Evi5 Rai14 Mboat1 Rab34 Elovl1 Cul4b Stom Cc2d1b Tmem134 Cplx1 Sft2d2 Sdc4 Crat Ebna1bp2 Slc38a6 Fbxo36 Klf13 Eci1
Ptpn14 Kctd12b Adat1 Ctnnd1 Vat1 Smad5 Acaa2 Utf1 Plod2 Nudt19 Pemt Tmem100 Tor3a Anxa4 Gstk1 Ripk1 Dusp4 Gmcl1 Arpc1b

Targets supported by Microarrays, Other (1):
Mapk14

Targets supported by Microarrays, Other, RNA-Seq, RPF-Seq (1):
Vamp3

Targets supported by Microarrays, RNA-Seq (14):
Atp6v0e, Slc40a1, Smco4, Mkx, Cmtm6, Slc35a4, Rras, Ogfod3, Cdc14b, Eri1, Plekhf2, Chlsn, Snta1, Ifrd2

Targets supported by Microarrays, RNA-Seq, RPF-Seq (16):
- Myl9 (myosin, light polypeptide 9, regulatory)
- Rhpn2 (rhophilin, Rho GTPase binding protein 2)
- Ctdsp1 (CTD small phosphatase 1)
- Glipr2 (GLI pathogenesis-related 2)
- Ccdc86 (coiled-coil domain containing 86)
- Slc35g1 (solute carrier family 35, member G1)
- Tst (thiosulfate sulfurtransferase, mitochondrial)
- Actc1 (actin, alpha, cardiac muscle 1)
- Dhfr (dihydrofolate reductase)
- Rasgrp3 (RAS, guanyl releasing protein 3)
- Wtip (WT1 interacting protein)
- Itpr3 (inositol 1,4,5-triphosphate receptor 3)
- Wt1 (WT1 transcription factor)
- Mvd (mevalonate (diphospho) decarboxylase)
- Cdc42ep3 (CDC42 effector protein 3)
- Brip1 (BRCA1 interacting protein C-terminal helicase 1)

Targets supported by Microarrays, RPF-Seq (11):
Cd320, Coa5, Higd2a, Mtr, Nme4, Pkdcc, Pus3, Slc44a2, Tmed1, Tpm1, Tulp3

Targets supported by Other, RNA-Seq, RPF-Seq (1):
- Ahr (aryl-hydrocarbon receptor)

Targets supported by RNA-Seq (970):
0610030E20Rik, 1700003F12Rik, 1700008O03Rik, 1700102P08Rik, 3110009E18Rik, 3830403N18Rik, 4930453N24Rik, 4930486L24Rik, 4930503E14Rik, 4930503L19Rik, 4930550C14Rik, 4930590J08Rik, 4933405O20Rik, 5730507C01Rik, 9030624G23Rik, Abca1, Abcg4, Abhd17c, Abhd6, Abi3, Abitram, Abtb1, Abtb3, Ace2, Acot1,
Acrbp, Acta1, Acta2, Actg1, Actrt3, Acvr2a, Acyp2, Adam1a, Adam21, Adam33, Adamts5, Adamtsl4, Adgrv1, Afmid, Agbl3, Agfg2, Ago4, AI429214, Aif1l, Aipl1, Akap7, Aknad1, Aldoart1, Alg12, Alg6,
Alms1, Amh, Amhr2, Amigo1, Amigo2, Anapc10, Ankrd1, Ankrd16, Ankrd23, Ankrd37, Aoc2, Ap4e1, Ap5m1, Aph1a, Aph1b, Aph1c, Apoe, Apol8, Apold1, Arhgap45, Arhgef19, Arhgef33, Arhgef6, Arl6, Arl9,
Armcx3, Arxes1, Arxes2, As3mt, Asah2, Asap2, Atad2, Atf7ip2, Atg10, Atl1, Atoh8, Atp5mc2, Atp5pf, Atp6v0a4, Atr, Avil, B3galt4, B3gnt9, B4galnt4, Bard1, Bbs10, Bbs2, Bbs4, Bbs7, BC031181,
Bcl2l14, Bend4, Bloc1s2, Bnip3l, Bub1, C1galt1c1, C3ar1, Ca13, Ca15, Cables2, Cacna1i, Cage1, Calhm6, Cand2, Capn9, Carhsp1, Casp12, Castor1, Catspere2, Cavin4, Cbr2, Cbr4, Cbx3, Cby1, Ccdc120,
Ccdc134, Ccdc137, Ccdc15, Ccdc167, Ccdc181, Ccdc50, Ccdc71, Ccdc90b, Ccne2, Ccnh, Cd1d1, Cd52, Cd55b, Cd80, Cdc25b, Cdc45, Cdh19, Cdh24, Cdk20, Cel, Cenph, Cenpt, Cenpw, Cep290, Cep57,
Cers3, Cetn1, Cfap276, Cfap300, Cfap43, Cfap68, Cfp, Cgref1, Chst3, Clca3a1, Clcn2, Clcnka, Clstn3, Cnksr1, Cnn1, Cnot6l, Cntd1, Cntf, Cntnap1, Col10a1, Col11a2, Col22a1, Col24a1, Col28a1, Col6a6,
Cox20, Cox6c, Cox7b, Cp, Cplane2, Cplx2, Cpt1b, Cptp, Cpxm1, Crabp2, Cracr2a, Creb3l4, Cript, Crybg3, Csf2rb2, Csnk2a1, Cstad, Ctbs, Ctrl, Cwf19l2, Cxcl1, Cyb561d1, Cyp27b1, Cyp2j9, Cyp4f40,
Cyrib, Cytip, D6Ertd527e, Dck, Ddah1, Ddias, Dennd2d, Des, Dhx40, Dipk2a, Diras2, Dmac1, Dnai2, Dnai3, Dnajc15, Dnali1, Dnase1l2, Dnlz, Dok3, Dpep1, Dqx1, Drc2, Drp2, Dsel, Duoxa1,
Dus4l, Dusp1, Dusp10, E2f2, Ecm2, Edn1, Ednra, Eeig1, Efcab11, Efcab5, Efhc2, Efna5, Egln1, Eif2ak2, Eif4ebp3, Eipr1, Elfn1, Elk1, Elmod3, Eloc, Eme1, Emx2, Enox1, Entpd7, Epb41l4a,
Epha1, Epha10, Ephb6, Erich6, Erp44, Etv1, Ezh2, F2rl3, F8a, Faim2, Fam110b, Fam151b, Fam187a, Fam20a, Fam228b, Fam43a, Fas, Fastkd5, Fbln1, Fbxl22, Fbxl7, Fbxl9, Fbxo46, Fbxo48, Fbxo8,
Fdxacb1, Fer, Fermt3, Fgd2, Fgd3, Fgfbp3, Flrt1, Fmo5, Fn3krp, Fndc10, Fos, Foxc1, Foxd2, Foxl1, Foxo6, Frat2, Frg2f1, Fsaf1, Fsip1, Fst, Ftsj1, Fut2b, Fxn, Fzd3, Fzd7,
Fzd8, Galnt12, Galnt17, Garin1a, Garin5a, Gask1a, Gchfr, Gcnt4, Gdpd3, Gdpd5, Gem, Gemin6, Gemin8, Gfra2, Gid4, Gins2, Gip, Gk5, Gldc, Gli1, Glt28d2, Glt8d2, Gm3604, Gm49359, Gm5113,
Gm527, Gm5622, Gnat2, Gnb4, Gng8, Gnpnat1, Gp5, Gpd1, Gpld1, Gpr149, Gpr156, Gpr157, Gpr162, Gpr176, Gpr180, Gpr39, Gpr63, Gprasp2, Gpsm3, Gpt, Gramd2b, Greb1l, Grpr, Gstm4, Gtse1,
Guf1, H1f10, H1f3, H2-T22, H2-T27, H2-T3, H2ac15, H2ac20, H2ac21, H2ac22, H2ac4, H2ac6, H2ac8, H2bc12, H2bc3, H2bc4, H2bc8, H3c10, H3c11, H3c2, H3c3, H3c4, H3c8, H4c11, H4c3,
Hal, Haus3, Haus6, Hcn3, Hdac8, Heca, Herc4, Herc6, Hexim2, Hhipl1, Hilpda, Hipk4, Hmgn2, Hook1, Hoxb13, Hoxb5, Hoxc6, Hoxc9, Hoxd4, Hoxd9, Hpx, Hrob, Hscb, Hsd17b1, Hsf2,
Hspa1b, Hspb2, Htra3, Hykk, Iba57, Ifi204, Ifi44, Ift56, Ift70a1, Ift74, Igflr1, Igsf3, Ikzf2, Il15, Il18bp, Impg2, Ina, Inha, Ino80c, Insl3, Ints6l, Ip6k2, Irf9, Irgm1, Itga7,
Itga9, Itgb7, Itgb8, Itpka, Jag1, Jag2, Jpt2, Jsrp1, Kbtbd8, Kcnd1, Kcne4, Kcnu1, Kctd11, Kdm8, Kif18a, Kif18b, Kif5a, Kif6, Kiss1r, Klhl10, Klhl21, Klhl23, Klhl24, Klhl29, Klhl36,
Klhl40, Knl1, Krabd3, Kras, Krcc1, Krt13, Kyat3, Lactb2, Lamtor3, Lancl3, Lbx2, Lcat, Lcn2, Lct, Ldaf1, Ldlrad3, Ldlrad4, Lenep, Letm2, Lfng, Lgals2, Lgals4, Lims2, Lipg, Lipt2,
Lman1l, Lmod1, Lpar6, Lrp4, Lrrc17, Lrrc24, Lrrc73, Lsm11, Lsm5, Lsm7, Lst1, Lurap1l, Maff, Mafg, Magi3, Mamdc2, Manba, Map7d3, Mapk11, Mapk12, Marchf3, Marveld1, Masp2, Mboat4, Mboat7,
Mcat, Mcm4, Mcts1, Med18, Med21, Med4, Megf10, Meig1, Melk, Meox1, Mettl4, Mettl8, Mfsd2b, Mfsd4b3-ps, Mgat5, Micu3, Mif, Mis12, Mis18bp1, Mkrn3, Mmgt1, Mmp23, Mmrn2, Mogat2, Morn2,
Mphosph6, Mplkip, Mpz, Mrc2, Mreg, Mrpl27, Mrpl30, Mrps18c, Mrps33, Msantd2, Msh3, Mss51, Mtcp1, Mterf1a, Mterf1b, Mtfmt, Mtss1, Mturn, Muc2, Myl4, Myo1a, Myo5b, Myo5c, Mzb1, Mzf1,
Naaladl1, Naip5, Nanos3, Ncapg, Ncf4, Ndufb4, Necab2, Nectin1, Neurl1a, Nfia, Ngef, Nhej1, Niban1, Nlrp2, Nme7, Nmrk1, Nol4, Nos3, Notch3, Noxo1, Noxred1, Nphp4, Nppb, Npr1, Npy1r

microRNA: mmu-miR-124-3p
